Set: Cancer, Embryonal And Mixed
Species: Homo sapiens
Database: Harmonizome dataset DisGeNET Gene-Disease Associations
Link: https://www.disgenet.org/browser/0/1/0/C0751365
Set type: disease
Association: gene-disease associations curated from genetic association studies
Measurement: genetic association by data aggregation from genome-wide association and other genetic association studies

Genes (15):
ATF7IP, BUB1B, CD9, DMRT1, DPPA3, ERCC1, ERCC4, GDF3, KITLG, NANOG, PHC1, POU5F1, SCNN1A, SLC2A3, TRIP13
